# cey-1 (CSD domain-containing protein) (part 2 of 3)

Organism: Caenorhabditis elegans
Source: TF2DNA, genes with a predicted binding site upstream

Predicted targets, continued:
F14B8.6, srh-209, let-23, cmk-1, fbxc-55, got-1.2, str-253, gtnt-51, twk-35, nspe-3, dbd-10, unc-87, srsy-2, ceh-2, K08C9.6, dkf-1, ciao-1, R10H10.4, tmem-131, nhr-176, slc-25A10, EEED8.18, acr-18, F27C8.3, chil-14,
npr-41, crim-1, Y71H2AM.11, rpa-1, F07H5.7, T28F3.5, E02H9.9, sox-4, F35G12.12, msp-33, K11H3.8, nlp-80, asp-6, sap-49, T16A9.5, mtm-6, idpb-2, cyp-34A9, K03H6.4, F46F2.3, ram-2, C07G1.7, ztf-26, dyf-13, srsx-40,
ran-2, dnj-20, got-2.1, phy-2, C41C4.9, crb-3, cyp-34A6, F47B10.3, coq-4, nssp-16, T25B9.4, Y59E9AR.8, slc-17.5, mec-7, skr-5, irg-8, str-143, str-4, clec-145, F18E9.7, F48E8.3, ttbk-7, ZK353.9, dhs-4, gly-16,
ceh-23, chil-27, cnnm-1, mlc-4, act-4, T02G6.1, nhr-127, Y54E10A.11, E_BE45912.2, F20D6.11, B0496.1, C34C6.10, hex-1, ZK1025.3, T20F7.1, gcy-22, ipgm-1, edc-3, F41E7.2, T07D4.2, mboa-3, nspe-8, C37C3.10, Y47G7B.2, D1044.5,
C18D4.6, imb-1, F48G7.8, ule-5, ZC506.1, rnp-3, nlp-11, C18H7.12, clec-234, acs-5, aly-2, C28H8.8, hizr-1, clec-82, tpan-1, Y49E10.30, dap-1, ndus-8, abts-3, Y54G2A.72, spat-1, col-185, T11G6.3, clec-167, eef-1G,
sgn-1, C32F10.8, Y26E6A.2, F57H12.5, C02E7.6, Y39G10AL.1, Y59E9AL.5, sinh-1, mksr-2, cht-3, cpb-2, bir-1, 21ur-14437, ztf-8, ugtp-1, T07F8.1, dot-1.3, pfut-1, B0034.2, F21C10.11, T16G1.5, smg-5, rhi-1, etfb-1, T20D3.6,
Y71A12B.10, Y48G8AR.2, gon-1, sup-26, irld-36, C17E4.1, oac-21, trm-1, T20D4.20, C25E10.4, cyp-33C5, cya-1, flp-25, src-1, ced-2, C09G12.5, madf-9, rnr-1, srj-20, R02E4.3, ZC373.2, srab-4, pole-3, C17G10.7, mul-1,
Y54F10AM.6, ebp-3, acox-1.5, R11G1.2, che-10, unc-98, B0025.5, T03D8.6, exos-4.2, ckb-2, gst-31, B0205.4, C44C10.12, twk-1, H40L08.2, F58D12.1, ttr-21, del-4, srg-47, repo-1, jip-1, smg-3, chs-1, akir-1, T12B3.2,
C53C7.3, nhr-242, srz-66, Y62H9A.9, ceh-83, fbxb-47, aat-6, tat-1, C39H7.4, asp-19, F19H6.5, Y110A2AL.4, K11H12.1, C07E3.4, fbxa-155, gly-13, chil-28, T27F6.1, Y46D2A.3, F55A11.4, ire-1, srh-277, ceh-18, cutl-2, asb-2,
srh-131, gtnt-47, F16B12.4, pes-8, F45E12.6, mlck-1, Y56A3A.6, str-112, T24H7.8, C07H6.9, C30G4.7, F10D7.4, pas-3, srh-74, str-27, fbxa-163, his-72, F55F8.3, F56D2.2, cpz-2, ptr-23, wbp-11, egl-46, hrg-1, F55F10.3,
M03F4.4, ZK742.3, cua-1, F53F4.7, Y45F10C.6, tofu-7, zipt-11, W03D8.11, F35H10.5, twk-30, skr-13, C35A11.4, ZK688.5, rcat-1, srw-67, mec-8, unc-2, acl-13, ZK354.8, R12B2.7, best-11, F19C7.5, F53C3.1, R06C1.4, K09H11.5,
W03G9.9, F26F4.6, ogdh-1, his-10, Y95D11A.3, C24A11.5, rpn-2, tbx-37, ZC395.5, F58A4.6, snpn-1, hil-8, C40A11.2, lgx-1, dbd-20, cyp-13A5, col-144, Y54G2A.27, lbp-7, K12H6.7, cul-1, C26C6.6, F15E6.3, gtnt-9, gcy-21,
nep-26, algn-12, Y106G6H.13, T26E4.2, pcaf-1, F25H2.3, Y53C12A.10, rps-16, W03C9.6, B0432.8, sams-4, grl-5, Y43C5B.2, F21F12.1, Y40C7B.3, tbc-7, Y75B8A.37, ast-1, lido-13, F46C5.10, B0281.5, nhr-254, F40A3.6, T01C3.3, F52H2.3,
W03G11.4, abhd-5.2, F46F11.8, col-10, gap-1, B0403.5, srh-19, dnj-18, F48G7.5, ZK1307.1, math-9, srx-95, T14G11.1, ceh-28, clik-1, dsl-2, F53E10.1, M01G12.14, tent-5, srw-77, Y105C5A.1, F59B10.6, F45F2.10, abu-14, ZK822.9,
F33A8.7, scl-2, toe-1, Y39G8B.5, let-355, linc-97, prp-39, C30G7.5, T22B2.1, clec-249, F26A1.6, pqm-1, gip-2, srh-239, srdf-3, D1079.1, inx-13, tbc-12, unc-41, F55D12.2, str-180, F29B9.8, cyp-34A8, T28C6.7, M70.1,
Y46H3D.1, glc-3, fis-1, Y19D10A.4, spe-15, W09G12.8, srpa-72, C25B8.8, F29F11.20, gtnt-41, tsp-19, ribo-1, octr-1, mks-5, F44D12.19, nhr-253, K01B6.3, C10C6.3, srw-65, C44H9.7, C45G9.9, nssp-74, F40G9.8, fipr-10, adh-1,
Y92H12BL.4, spe-5, F40H6.5, aps-1, R08A2.1, srh-120, pat-12, kin-15, Y92H12A.3, acr-24, rpn-10, F19C7.6, gtnt-5, srg-14, C32B5.13, Y82E9BR.8, npp-4, Y57G11B.3, nrde-4, C05D12.2, Y54G2A.19, Y42H9AR.4, aqp-4, fbxb-56, ari-1.2,
srt-50, D1054.8, C27A2.12, acbp-6, F27C8.2, E01A2.8, cyp-35A5, igcm-3, pqn-87, let-413, T10D4.1, rabr-3, col-177, E02C12.9, let-607, F56H1.3, lrpr-1, cyp-33C4, Y49F6B.13, srr-9, F10E7.9, col-40, fbxb-6, T17H7.7, flh-3,
C35D10.3, str-211, nep-7, Y53C10A.10, Y32F6A.5, fbxc-25, mbf-1, C05C10.7, fbxa-156, srg-28, gadr-2, ztf-22, pcp-5, lgc-36, nlp-24, F58D5.6, dph-6, C17H11.2, acs-6, fbxa-147, R107.5, clc-15, chil-4, hst-3.1, Y73B3A.11,
F16G10.10, Y49F6A.5, unc-59, C29H12.2, T11B7.2, R12B2.6, F20D6.10, Y71G12B.32, mth-1, ech-7, srh-112, cht-6, lim-9, cutl-17, fbxa-131, M163.1, tpst-1, M03B6.4, Y18H1A.4, nssp-2, mca-2, frpr-15, K03H9.1, Y106G6G.4, ska-1,
Y105C5B.15, C24B5.4, srw-143, fbxa-35, F14H3.12, C01B10.3, ZK892.3, fbxa-139, rbg-1, nlr-1, clec-52, F53B3.5, strt-7, T28H10.2, cutl-4, F12F6.1, lam-1, nhr-202, agef-1, T04D1.2, mut-15, srlf-15, B0546.5, K02E7.4, str-40,
T05A7.6, let-268, spon-1, srd-72, T25G12.1, zip-1, ZK177.2, C05C10.3, oac-52, dph-2, R03C1.1, nhr-262, F29D10.2, Y41D4A.6, eif-1, snpc-3.3, C41G7.7, lpin-1, vgln-1, fkb-6, try-8, F41C3.8, fbxb-15, F40G12.10, F07C4.6,
sdz-18, rps-19, C24A3.9, B0416.3, gpb-1, F58G6.7, srg-2, dars-2, tftc-3, sfxn-2, mdss-1, F26D2.13, toe-2, K03B4.6, nhr-96, spig-3, ZK1225.1, F41E6.12, ZK1127.3, Y57G11C.36, bgal-2, hil-7, srbc-50, odr-2, Y46D2A.2,
K08E5.6, jamp-1, C06G3.3, his-65, ndx-9, nipa-1, B0334.20, nhr-59, C39F7.5, C27H5.6, rig-3, ZK512.11, pos-1, srn-1, F52E1.14, T28A8.3, col-20, ttbk-8.2, dpsm-1, tag-131, arrd-28, col-74, T05C12.9, F42F12.4, srx-102,
F11D11.4, F35F10.4, dnpp-1, F08F3.6, mab-31, fbxc-52, far-4, mod-1, oac-25, flp-34, H12I13.3, F58A3.4, Y57A10B.2, ugt-63, nspe-4, nhr-38, R13A1.1, tag-335, M02B1.4, T20F7.3, rnf-5, npp-11, rnp-9, pdcd-2, tat-6,
W10G11.1, T28A11.22, clec-255, Y22D7AL.13, nud-2, Y48G1C.11, srbc-43, dyci-1, hsp-12.3, wac-1.1, K09C4.9, R12B2.2, paml-1, F13D12.3, C08E3.1, Y59A8B.21, F58A4.2, prp-6, W03C9.5, ZK822.1, C24H10.3, tag-115, mdf-1, inpp-4B, trmt-10C.1,
math-46, fbxa-160, K02E2.8, pde-2, tcl-2, C18B2.4, syd-9, clec-189, F46E10.2, dgat-2, cogc-8, ctdh-1, srw-88, nssp-29, nspg-7.1, W04G5.7, C34C12.8, spp-16, ttm-5, F49C12.2, C03G6.6, Y116A8C.465, Y113G7B.28, Y18D10A.21, wdr-23,
K08D8.7, Y49F6C.7, gmd-2, art-1, ptrg-1, M04D5.4, oac-9, mac-1, C04E12.2, col-42, C45G9.6, C01G5.4, nlp-8, ZC374.2, slc-17.7, R07E3.6, gbb-2, R10F2.6, R02D5.8, skr-17, pptr-2, T28A11.5, nspe-6, fbxa-112, Y116A8A.2,
F35H10.6, C55A1.15, Y111B2A.12, hlh-27, cyp-33E3, F32H2.6, Y50D7A.8, acy-2, Y6G8.15, twk-16, abl-1, clec-213, ZK822.10, hsp-16.20, unc-44, T10B5.10, Y57A10C.9, osg-1, Y73F8A.15, dbd-7, nyn-2, sre-27, math-23, lin-49, lst-2,
ceh-58, srlf-1, rsa-1, Y105C5B.9, Y54E2A.7, grl-16, aex-3, F49E11.2, csn-5, aqp-7, calu-1, W03D8.9, unc-80, clec-32, F38H4.6, acr-11, nhr-62, R10D12.8, snrp-40.2, vha-15, srab-22, mec-14, nuc-1, clpr-1, tut-1,
cpg-7, str-222, Y40B1A.2, idpb-3, hda-6, F47B8.4, ZC250.5, dpf-5, ZC404.15, cab-1, F13C5.5, W04A8.2, capg-1, sma-10, gtnt-16, fbxa-219, C13C4.6, egl-9, T20D4.11, F35F10.10, ttr-37, oac-28, sdf-9, Y37D8A.2, lin-45,
T28D9.12, Y66C5A.1, C50A2.7, C29F5.1, F21E9.6, phy-4, T25B9.3, glb-9, C13G3.1, C16B8.4, K08B5.2, vit-1, trcs-2, F38A5.6, D2023.3, pld-1, mfsd-13.1, K01H12.4, F28A10.8, fbxb-66, pud-3, C17E4.11, str-114, srw-141, ptr-13,
saeg-2, T12A7.2, nssp-84, glb-8, F16B4.7, nhr-143, Y53C12B.7, W04E12.2, acdh-12, nhr-199, nsun-5, prkl-1, F56A4.5, C45E5.3, ufc-1, F55B12.10, algn-10, bckd-1B, nlp-88, lea-1, fbxb-98, asd-1, his-47, phat-1, Y65B4BR.1,
Y25C1A.13, T04A6.5, bkip-1, sdhb-1, T02D1.8, tph-1, stc-1, oac-39, ugt-66, unc-47, H20J04.4, Y37D8A.25, ZK6.8, glc-2, R02D5.10, Y27F2A.9, pqn-72, his-53, folt-3, T10G3.1, Y46G5A.22, catp-5, rab-3, C10A4.7, ubc-8,
F31E3.2, math-42, scl-21, dml-1, R07B7.6, lec-2, egl-20, Y54G2A.50, kcnl-1, C34C12.6, srh-47, mrt-2, C29H12.6, rpt-1, rabs-5, stn-1, D2005.6, unc-132, sru-4, Y38A10A.2, C32D5.10, yap-1, gcsh-1, oac-50, lbp-3,
spcs-1, F29C6.1, gdh-1, C55A6.3, ZK1320.9, cnnm-3, frpr-21, fbxb-49, R106.1, srw-47, prx-10, iscu-1, F46C8.3, F44B9.5, numr-2, glrx-3, ndab-2, F44E2.9, clec-53, Y7A5A.7, ostf-4, T10C6.2, nep-20, fbxc-45, srh-30,
sre-2, R07B7.8, C46H11.6, Y53F4B.27, gls-1, col-139, C34B4.5, Y54G2A.20, sup-12, nssp-57, twk-31, F42G4.6, F37A8.5, C04H4.1, ccpp-6, C34F11.8, C35C5.8, ztf-13, dhs-27, C34C12.9, K03A1.4, C17C3.13, F14H12.6, hlh-14, hsp-75,
vha-14, hum-4, Y92H12BL.5, rlbp-1, Y43D4A.6, ptr-16, F49F1.10, irld-38, M01G12.6, F49F1.5, mtl-2, cest-6, unc-69, D1065.3, B0478.3, nhr-73, Y47D3B.3, mdt-26, str-12, F49D11.10, clec-212, W03F9.3, ZK1320.3, K10H10.6, F54C1.1,
die-1, pud-1.1, bath-3, npr-7, flp-7, asp-18, K07A1.20, F12E12.6, ndua-2, F56C4.1, C03B1.13, Y57G7A.2, C50B8.4, Y23H5B.8, Y61A9LA.7, pmt-1, oac-24, E04F6.8, M04C7.3, thn-4, F41G4.7, D2030.7, cdk-12, F40G9.14, ccch-1,
B0281.6, ZK1225.4, srh-42, Y97E10AR.2, srh-201, str-123, Y48A6C.8, gkow-1, gnrr-4, C04G6.4, C47G2.3, Y54G11A.17, clec-125, ran-4, ndx-6, gsox-1, F17B5.6, tmem-24, wht-8, phaf-1, plp-2, Y47H9C.15, C17F3.1, glna-1, hrg-7,
clc-13, nhr-206, sma-6, F33D4.4, ule-1, mel-26, Y46B2A.3, set-11, mop-25.1, F49D11.2, elo-4, nlt-1, F25F8.1, nmrk-1, cepr-104.3, K01A2.5, tbx-39, ver-3, nhr-60, gtnt-8, cyp-35A2, Y40A1A.1, F01G4.6, patr-1, K12D9.1,
mlk-1, srx-130, K10B3.5, str-171, D1005.6, F41E6.15, T03F6.9, Y18H1A.9, swt-7, col-172, cld-9, srw-12, clec-110, ceh-16, pef-1, zip-6, T20F5.7, T10F2.5, haf-7, C41G7.15, hum-10, F01D5.2, nssp-21, nhr-153, T07D4.5,
Y48G8AL.16, C09G1.4, Y39A1A.21, dct-13, Y55B1AR.3, C10G8.2, M04G7.2, ver-1, snrp-3, srh-261, eya-1, C27B7.2, F53H2.3, cct-3, C04E12.10, tbx-7, nra-3, Y59E9AR.10, pqn-15, C30G4.4, his-34, K07A12.1, fbxc-10, F46B6.9, F52D10.2,
mltn-2, C15C8.6, C46A5.4, T28A11.17, C34E11.4, Y5H2A.4, ZK896.4, C09F12.3, sru-44, mrt-1, add-2, T16G12.6, T10E9.6, C44C10.15, C39D10.5, H03G16.1, ZC190.7, F56C3.4, Y67D8C.2, dro-1, clpr-2, Y52B11A.4, W04H10.1, Y106G6G.2, athp-2,
F38B7.2, dmsr-14, F36G9.7, srh-305, slc-28.1, C01B4.7, Y116A8A.4, moe-3, F23H12.3, irx-1, math-20, fbxb-53, srsx-19, dohh-1, panl-3, Y57G11C.1131, C46F2.1, F18G5.6, srw-111, ulp-2, fbxc-20, T13G4.4, set-8, rpm-1, C46F11.6,
F43C11.1, F26D11.12, F35G12.7, bus-22, Y55F3C.13, E03H4.3, F56C3.5, lips-2, F41B4.1, timp-1, K07F5.7, ref-2, ZK228.4, C05A9.2, spig-14, mrps-23, rpl-12, set-22, srh-207, fipr-12, Y73C8C.4, C08F1.10, mes-4, got-2.2, rga-5,
acs-10, abtm-1, srx-101, R107.9, K02E7.11, his-8, eif-3.C, chk-1, nhr-190, Y9C9A.13, nlp-46, nhr-205, ZK354.9, ZC190.4, cof-2, col-182, acp-3, npr-25, hprt-1, srsx-9, ppk-3, fbxb-18, F23F1.10, cpg-24, Y48B6A.10,
ZC250.4, nac-2, F36A2.3, str-146, nduf-7, T22C1.8, srg-17, srj-40, C46H11.7, trx-3, frpr-19, nta-1, K11H3.4, let-805, spch-1, W04G5.10, plx-1, nhr-108, adss-1, ZK1307.4, F55H2.5, srx-119, F44A2.3, ceh-6, dhs-11,
tba-2, F21G4.1, F02E11.7, nssp-44, T23B3.6, T04A11.1, nrfl-1, math-19, T01G5.8, F01E11.3, nhr-248, T26G10.3, Y38C1AA.6, F16G10.9, Y39G10AR.32, F07B7.1, nhr-275, C05E4.15, T11F9.7, srlf-34, F23F1.5, Y71A12B.25, H28G03.2, Y51H4A.936, Y51A2D.13,
gpr-1, C05E11.7, glct-5, srz-91, rad-54.L, Y73B6BL.20, Y43F8B.28, unc-16, gcy-9, parn-1, cdk-4, F54F2.7, fbxb-99, gcy-2, spex-3, str-205, K06A4.2, R07E5.5, Y54G2A.57, thk-1, F30H5.3, cyn-9, Y43F8B.2, ssp-10, C44C10.9,
Y105E8A.28, F18A1.7, bus-18, disl-2, C32F10.4, F16B4.3, clec-153, zhp-4, F21D5.9, mpst-2, col-89, nhr-90, F30F8.10, tbx-36, F21F3.6, plr-1, C26B9.1, srh-275, C49G7.6, K01C8.2, mog-3, mpst-7, magu-4, C06B3.6, F21C3.7,
mltn-4, thoc-1, fbxb-105, mlt-8, F49E2.2, fbxb-71, kvs-2, clec-240, srbc-9, mpz-5, ZC53.1, ttr-27, Y34B4A.4, nmy-3, Y102E9.5, R13A5.11, elmd-1, mars-1, sue-1, glb-10, Y48A6C.6, Y23H5A.2, F22E5.17, F48B9.3, Y58A7A.2,
chil-25, F41G3.5, gex-4, B0302.4, sre-12, clec-7, col-60, F36D1.12, ints-2, hxk-1, C32D5.11, spl-2, clec-74, F39C12.1, K02F6.8, abu-4, fbxb-119, nhr-135, C01A2.6, cmtr-1, glam-1, exos-8, C43C3.4, atgp-1, F56A8.4,
sax-7, F14H12.3, exc-7, C18C4.5, lin-2, tsfm-1, nath-10, col-135, dyf-7, col-181, R07C12.2, ZK669.2, cdf-1, ufl-1, fbxa-172, cyp-33D3, nhr-243, nhr-157, inso-1, F32D8.2, Y73B6A.2, nmr-2, str-18, T07D1.5, ipmk-1,
col-160, nhr-68, lrch-1, pal-1, hst-6, rcan-1, seb-2, lgc-18, lact-8, haf-3, his-11, cyn-7, F19G12.8, ufbp-1, egl-6, snx-17, C47E12.9, exoc-8, F46C5.2, F45D11.1, dtmk-1, Y37E11AL.12, npr-35, C42C1.6, lips-6,
Y102A5C.40, R166.2, tbc-9, sars-2, C27D9.2, talp-3, cest-34, gphr-1, cyn-4, wdr-5.1, srh-223, lron-1, F10G7.6, serr-1, C30F2.2, C46H11.1, tbb-2, F01G10.9, iars-2, hat-1, slc-17.8, aptf-1, cdf-2, F36H12.10, F47B8.13,
C02F12.9, ent-1, T04F8.8, 21ur-14945, cacn-1, nrx-1, C33F10.1, F22B5.6, zig-7, ZK856.18, F01G12.18, chw-1, bli-6, srg-61, nspd-10, dhp-1, clec-68, tlp-1, F54E7.9, sbp-1, mai-2, F32A7.8, ZC513.14, nrps-1, mcm-3AP,
tol-1, zhp-1, srw-144, fbxa-12, R09H10.6, ZK643.7, C01C10.2, R07E5.6, Y54G2A.36, B0034.7, puf-6, msd-2, sod-1, pfn-2, Y71H2AM.12, C35D10.7, srw-68, F08F3.8, str-248, F40G9.9, hsp-16.49, nspb-4, F28A10.4, hst-2, mtcl-1,
K01A2.6, W02H3.1, F11A5.5, dlc-6, Y23B4A.1, rpy-1, C36B7.1, T04C9.1, spin-2, C24A11.1, T19H5.4, clk-2, idpb-1, nlp-32, C03C10.9, str-111, nssp-45, R03D7.15, irld-30, nlp-55, Y75B8A.32, math-8, pigs-1, unc-50, C36B7.5,
C36B1.9, srf-5, vdac-1, nhr-14, mboa-6, F23A7.1, deg-3, ric-3, grd-1, F59C6.18, Y11D7A.10, K01D12.5, T04G9.7, str-217, str-7, Y71F9B.14, Y70G10A.3, ZK829.7, ergi-3, AH10.3, Y48G9A.9, ntc-1, K08E7.4, str-256, pals-24,
pud-2.1, F56D2.8, Y116A8C.463, rpb-4, C14A6.3, nhr-223, clec-172, C40H1.7, C13F10.5, col-95, T23G11.10, sup-18, C07H6.2, clec-126, pqn-20, him-4, idha-1, hgo-1, fbxa-137, znf-622, ttr-13, plst-1, sbt-1, str-106, dmsr-6,
C52A11.5, vit-6, pah-1, nuo-1, H18N23.2, gly-18, F14D2.5, cdd-1, bath-37, B0496.6, fkh-6, gst-15, rnp-4, sri-47, str-6, nspf-3, hphd-1, F54D12.10, C04E7.3, Y40A1A.2, degl-1, T01H3.2, srg-25, ippk-1, T07H3.7,
pfn-1, cyn-15, lin-28, T01C8.3, Y6B3B.3, acr-17, elp-1, tmed-10, chil-22, ptr-21, srz-31, srx-43, F55A11.8, dmsr-2, fbxa-136, D1054.19, ztf-6, srz-64, ercc-1, K02E2.7, R07B1.6, C39B10.7, tli-1, ced-1, T23G5.3,
C17G1.5, ptp-3, nhr-23, tba-1, mff-2, slcr-46.2, glc-4, F26E4.3, irld-53, F35E8.13, Y53F4B.9, spl-1, ssp-35, Y92H12A.2, spch-3, dao-6, ragc-1, F26G1.3, W02G9.10, K05G3.2, tsp-14, F28C10.3, clc-17, nssp-47, vit-5,
crh-2, mex-1, gbas-1, srd-65, dhs-2, dhs-19, F07C4.11, oac-1, srlf-37, F02D10.3, twk-13, C46G7.5, str-151, cup-2, T05A7.1, nhr-4, spg-7, pqn-54, col-109, JC8.7, pad-1, B0250.18, F01G12.6, vps-16, F25H2.12,
B0024.18, Y51H7C.8, fbxb-72, C49C3.15, F02D10.6, acy-4, unc-94, fbl-1, lsy-27, mei-1, F59B1.4, Y64G10A.2, arl-1, F16A11.1, Y41D4B.15, math-50, cid-1, lon-3, tsp-7, pfk-1.1, bbs-8, gst-21, W01B11.6, srd-27, F48F5.6,
Y48E1B.3, str-240, T27F6.8, ZC449.7, W09C3.1, slo-2, T11F9.21, grl-10, C33E10.6, W03D8.2, W09B7.3, srw-11, W04A4.3, unc-11, ubh-3, Y73B6BL.37, Y110A2AL.10, F56C11.5, T05C1.5, nlp-48, folr-1, gtnt-38, srt-53, F59B10.3, F58D5.8,
grl-17, iffb-1, glna-2, lbp-8, pas-1, C54E4.4, C33A11.2, C10E2.2, flp-12, maa-1, fbxb-36, F38B2.3, Y45G5AM.6, pbs-7, F57A10.2, 21ur-14670, Y71A12B.2, rnf-1, pcf-11, srbc-70, nhr-2, F49F1.9, gtf-2H2C, C49C3.6, pqn-36,
fbxa-182, R05H10.7, mnk-1, C38C3.6, pals-25, R148.5, ZC190.10, F22E5.12, skr-2, ras-2, C50E3.9, Y20F4.4, nssp-38, str-255, Y119C1B.12, F13A2.5, F33C8.2, nac-3, erd-2.1, F10G8.1, T25D10.4, vps-36, T10G3.8, sca-1, Y94H6A.10,
T27A8.5, hmg-20, M60.7, Y105C5B.23, spig-12, F52E10.4, cyp-14A2, T13H5.8, timm-17B.1, Y37D8A.6, F41C3.11, C50B8.5, exc-5, C10G11.10, fkb-5, pha-1, T28C12.2, F47F2.2, Y27F2A.11, nlp-30, K04C2.3, Y66D12A.16, atrn-1, F17C8.7, nhr-225,
math-44, F21H7.2, T10E9.5, daf-18, pqn-10, fbxa-36, cutl-3, F31F7.1, sec-8, col-83, dbd-8, mctp-1, Y59H11AM.1, Y119D3B.21, E02H9.1, Y48B6A.5, fbxb-64, Y105E8A.11, arrd-9, str-101, ascc-1, ulp-1, T20D4.4, F41B4.3, C54G4.4,
srbc-81, Y62H9A.11, C32E8.12, T05C1.3, egas-3, ttr-6, Y113G7A.12, T22F3.2, nlp-25, F09C8.2, srx-78, kdp-1, C08F1.6, pap-2, C01G12.7, K11H3.2, dyc-1, C07D8.5, F09F9.3, K05F1.10, spig-13, btb-10, gpla-1, skr-16, Y51H4A.938,
Y116F11B.11, F54D12.1, cylc-1, R04E5.8, lgc-16, rps-5, arrd-20, fkh-10, K05F6.8, Y47G6A.13, ssp-28, W04G3.10, tomm-20, wee-1.1, F16G10.3, K06H7.1, H06H21.11, ztf-31, C09G1.2, gyf-1, grl-21, lite-1, T04C9.3, parp-2, ify-1,
F09D12.2, F46C8.8, T28A8.8, nhr-85, C09F12.2, cdk-9, T06D8.2, rrc-1, fbxa-86, hot-6, ift-43, F46B6.4, lin-56, gpdh-2, his-51, ppw-1, ZC449.5, T01G5.6, F42G2.2, T26H8.5, T06E8.2, R02D5.4, ZK546.3, acs-17, rgr-1,
srg-65, spat-2, C54D1.7, D1086.10, T24B8.3, T01D3.6, hrde-2, srw-108, prp-40, C06A6.4, dod-24, T16G12.1, F38A6.4, glam-5, C01H6.8, F25G6.9, C05D12.5, srg-38, srh-109, M176.10, cyp-33C12, cup-15, hpo-15, nhr-217, ttll-11,
sfxn-1.5, F02C9.1, sri-33, Y48A6C.4, W10G11.17, sra-1, Y73B3A.9, amt-4, his-16, his-3, C33H5.13, C16C8.21, C47E12.11, F08G2.7, viro-2, F19G12.4, R08A2.5, C15C7.4, fbxa-211, W02H5.8, pals-18, T05A10.6, nhl-1, clu-1, nhr-66,
K08E3.2, C55B6.1, srj-57, C47E12.12, ugt-34, Y45G12B.2, srb-18, F31D5.7, ZK418.13, zipt-17, ZK285.2, dcaf-13, str-99, F41G3.2, clec-77, Y102A5C.36, rpl-21, srh-99, kin-26, scl-9, klc-1, clec-248, hcp-2, abu-7, Y95B8A.6,
pvf-1, mdt-15, crmb-1, lipl-4, Y53G8B.2, epic-1, W05H9.2, fkh-7, bbs-5, T16H12.3, best-18, rab-28, ddx-23, lonp-1, R160.3, sel-2, ets-7, F58F9.3, utp-11, ttr-56, ZC239.6, spex-1, Y48G1C.6, srd-16, abf-1,
F11A1.2, soc-2, tag-120, fbxb-48, F07A11.4, T21E8.5, M163.5, pgp-8, gmap-1, F17A9.5, F09C6.10, Y94H6A.2, dhhc-6, lim-8, ZC581.2, ptrn-1, rgba-1, klp-6, cky-1, tric-1B.2, molo-1, mtx-1, pqn-29, ttr-52, clec-173,
K12H4.3, ZK809.5, F13A2.6, skr-9, str-47, sri-37, F41C6.7, srh-274, cal-8, T07A9.15, rpn-3, C46H3.3, peb-1, F11C7.6, chil-3, nssp-6, ape-1, VY35H6BL.2, srh-303, his-12, ncx-9, K09H9.1, eyg-1, F47B3.6, srbc-79,
Y75B12B.13, Y75D11A.2, cyd-1, F42C5.6, nep-9, Y69A2AR.16, F33E2.7, cyk-4, xrn-2, C48E7.7, F28H6.8, glp-4, F46F2.4, Y56A3A.33, col-93, F20G2.3, C53D5.5, pbs-1, atg-7, C30F8.3, rhr-2, seip-1, lim-7, R09E10.5, F55A3.7,
srbc-30, B0563.6, sdz-1, str-46, E02C12.8, W10C8.3, Y75B8A.6, Y24F12A.1, ZC239.15, ttr-50, upb-1, T07H3.10, F33A8.4, fbxa-58, F59B10.5, T28A11.3, ugt-48, nduv-3, R02E12.4, fbxa-224, R01B10.3, nhx-1, nlp-60, F41C6.4, gob-1,
Y48E1C.4, chil-5, R10E8.2, F46F5.4, C47E12.13, gla-3, pak-2, hda-5, srw-17, T07G12.2, lin-48, cey-2, tres-1, plpp-1.2, simr-1, F23C8.7, F53F4.16, clec-162, R106.5, coq-8, pqn-26, F38E11.6, znf-236, dhc-1, T12E12.6,
nspg-10, F55A11.11, F46B3.14, bus-24, vps-60, C05G5.7, T05B4.13, F38E1.10, sru-36, ZC168.2, srv-19, F54H5.3, Y42A5A.3, T27E4.1, nhr-236, F46G11.4, aqp-11, his-5, Y71G12B.10, C06H5.11, nspf-2, tat-4, F11C7.7, bcf-1, F16G10.11
